Organism: Homo sapiens
Source: miEAA, miRPathDB Reactome mature

microRNAs (20):
- hsa-miR-653-5p
- hsa-miR-2681-5p
- hsa-miR-346
- hsa-miR-15a-5p
- hsa-miR-1287-5p
- hsa-miR-548au-3p
- hsa-miR-429
- hsa-miR-221-3p
- hsa-miR-34a-3p
- hsa-miR-668-3p
- hsa-miR-331-3p
- hsa-miR-200b-3p
- hsa-miR-146b-5p
- hsa-miR-324-5p
- hsa-miR-488-3p
- hsa-miR-155-5p
- hsa-miR-200c-3p
- hsa-miR-6760-5p
- hsa-miR-126-3p
- hsa-miR-651-3p

microRNA set: TCR signaling
